Organism: Drosophila melanogaster
Source: Gene Ontology annotations
Aspect: biological process
Evidence codes: IMP mutant phenotype

Genes annotated directly (1):
- Abd-B (Abdominal B): involved in, IMP PMID:12397110

GO term: negative regulation of striated muscle tissue development
Any process that stops, prevents, or reduces the frequency, rate or extent of striated muscle development.
Identifier: GO:0045843
Synonyms: down regulation of striated muscle development; down-regulation of striated muscle development; downregulation of striated muscle development
Parent terms: is a regulation of striated muscle tissue development; is a negative regulation of muscle organ development; is a negative regulation of muscle tissue development
Regulates: negatively regulates striated muscle tissue development
